# Adipose - Subcutaneous Female 30-39

Organism: Homo sapiens
Source: Enrichr library GTEx Tissues V8 2023
Set type: genes expressed above or below average in a tissue or tissue sample
Resource: https://gtexportal.org/home/

Up-regulated or higher (100):
ABCD2 ABHD15 ACACB ACO1 ACVR1C ADAMTS5 ADGRF5 ADGRL4 ADH1B ADIPOQ AFAP1L1 AGPAT2 AGTR1 AIFM2 APOL6 AQP7 ARHGAP20 BMP6 BTNL9 C19orf12 CAT CD300LG CD36 CIDEA CIDEC
CPM CSAD DOCK11 EBF1 EBF3 ECHDC1 EGFL6 EIF4EBP2 ELMOD3 ERV3-1 FABP4 FAH FAM124B FZD4 GABRE GALNT15 GHR GPATCH11 GPD1 GPR146 GYG2 HEBP2 HNMT HTRA4 IGFBP3
ITGB1BP1 ITIH5 KLB LEP LIPA LIPE LPL LVRN MAN1A1 MEOX1 MYEOV NMT2 NPY5R NR1H3 NXNL1 PALMD PDE3B PEX19 PKD1L2 PLIN1 PLIN4 PLXNA4 PNPLA2 PPARG PRKAR2B
PTPRM RDH5 RETSAT RNF125 SASH1 SEMA3G SESTD1 SIGLEC1 SIK2 SIM1 SLC19A3 SMIM3 STAT5A SYNE3 TGFBR3 TIMP4 TLN2 TM4SF19 TMEM132C TNMD UVRAG VKORC1L1 ZBED3 ZNF117 ZNF366
